AGAP2 (Homo sapiens): relations recorded in MSigDB transcription factor motif sets

AGAP2 has its expression controlled by ESRRA; ETS1; ETS2; ETV7; GABPA; GABPB2; LMO2; MAZ; NF1; PAX3; PGR; REPIN1; RFX1; RXRA; SMAD4; SP1; SPI1; TCF3; VDR.